Organism: Mus musculus
Source: miEAA, miRTarBase mature

microRNAs (4):
mmu-miR-3079-3p, mmu-miR-342-3p, mmu-miR-377-3p, mmu-miR-466h-3p

microRNA set: Ppp1r26
